Organism: Homo sapiens
Source: Harmonizome dataset GeneRIF Biological Term Annotations
Set type: biological term
Association: gene-biological term associations from literature-supported statements describing functions of genes
Measurement: association by literature curation

Genes (15):
- ACE (angiotensin I converting enzyme)
- AHSG (alpha 2-HS glycoprotein)
- APOE (apolipoprotein E)
- CHI3L1 (chitinase 3 like 1)
- GABBR1 (gamma-aminobutyric acid type B receptor subunit 1)
- GH1 (growth hormone 1)
- HCRT (hypocretin neuropeptide precursor)
- HTR2A (5-hydroxytryptamine receptor 2A)
- IGF1 (insulin like growth factor 1)
- IL6 (interleukin 6)
- IRS1 (insulin receptor substrate 1)
- S100B (S100 calcium binding protein B)
- SAA1 (serum amyloid A1)
- SPP1 (secreted phosphoprotein 1)
- TNF (tumor necrosis factor)

Set: osas
